# GO0030127 copii vesicle coat

Organism: Homo sapiens
Source: miEAA, miRWalk GO mature

microRNAs (37):
hsa-miR-222-3p, hsa-miR-615-3p, hsa-miR-378c, hsa-miR-221-3p, hsa-miR-98-5p, hsa-miR-30a-5p, hsa-miR-93-5p, hsa-miR-1909-5p, hsa-miR-375-3p, hsa-let-7b-5p, hsa-miR-125b-5p, hsa-miR-92a-3p, hsa-miR-193b-3p, hsa-miR-26a-5p, hsa-miR-192-5p, hsa-miR-148a-3p, hsa-miR-16-5p, hsa-miR-335-5p, hsa-miR-18a-5p, hsa-miR-330-3p, hsa-miR-155-5p, hsa-let-7a-5p, hsa-miR-451a, hsa-miR-215-5p, hsa-miR-296-3p,
hsa-miR-130b-3p, hsa-miR-186-5p, hsa-miR-18a-3p, hsa-miR-378a-3p, hsa-miR-877-5p, hsa-miR-605-5p, hsa-miR-181b-5p, hsa-miR-24-3p, hsa-miR-124-3p, hsa-miR-19b-3p, hsa-miR-320a-3p, hsa-miR-331-3p
